Organism: Drosophila melanogaster
Source: FlyEnrichr library GO Biological Process GeneRIF
Set type: genes linked to the term through PubMed papers that mention both

Genes (21):
- Abl (Abl tyrosine kinase)
- Apc2 (Adenomatous polyposis coli 2)
- aPKC (atypical protein kinase C)
- baz (bazooka)
- chic (chickadee)
- cno (canoe)
- crb (crumbs)
- fra (frazzled)
- ft (fat)
- Khc (Kinesin heavy chain)
- Lar (Leukocyte-antigen-related-like)
- Magi (magi)
- par-1 (par-1)
- Patj (patj)
- Rap1 (Rap1 GTPase)
- shg (shotgun)
- shot (short stop)
- sktl (skittles)
- step (steppke)
- tau (tau)
- Zasp52 (Z band alternatively spliced PDZ-motif protein 52)

Gene list: protein localization to adherens junction (GO:0071896)
